# fungiform papilla morphogenesis

Organism: Gallus gallus
Source: Gene Ontology annotations
Aspect: biological process
Evidence codes: IEA electronic annotation

The process in which the anatomical structures of the fungiform papilla are generated and organized. The fungiform papilla is a mushroom-shaped papilla of the tongue.

Genes annotated directly (1):
- SIX5 (SIX homeobox 5): involved in, IEA

Further genes annotated to more specific terms (1):
- HDAC1 (histone deacetylase 1)

Identifier: GO:0061197
Parent terms: is a anatomical structure morphogenesis; part of tongue morphogenesis; part of fungiform papilla development
Child terms with annotated genes: fungiform papilla formation (1)
